Curated Gene Ontology annotations of one organism
Evidence codes: IDA direct assay

RNA endonuclease activity (molecular function, GO:0004521)
- P78696 (Hirsutellin A): enables, IDA PMID:30262416

Organism: Hirsutella thompsonii
